KDM8 (Homo sapiens): relations recorded in curated interaction databases

KDM8 interacts with CAPN8 (BioGRID) [PMID 33961781]; CD70 (IntAct/BioGRID) [PMID 28514442, 33961781]; COX4I2 (BioGRID) [PMID 33961781]; CSTL1 (BioGRID) [PMID 33961781]; DDIT4L (IntAct/BioGRID) [PMID 32296183]; EFNA4 (BioGRID) [PMID 33961781]; EIF1AD (IntAct/BioGRID) [PMID 24981860]; FCER1A (BioGRID) [PMID 33961781]; GLCE (BioGRID) [PMID 33961781]; H2BC5 (IntAct/BioGRID) [PMID 24981860]; H3C1 (BioGRID) [PMID 24981860]; H3C10 (BioGRID) [PMID 24981860]; H3C11 (BioGRID) [PMID 24981860]; H3C12 (BioGRID) [PMID 24981860]; H3C2 (BioGRID) [PMID 24981860]; H3C3 (BioGRID) [PMID 24981860]; H3C4 (BioGRID) [PMID 24981860]; H3C6 (BioGRID) [PMID 24981860]; H3C7 (BioGRID) [PMID 24981860]; H3C8 (BioGRID) [PMID 24981860]; HMGN1 (IntAct/BioGRID) [PMID 24981860]; HMGN2 (IntAct/BioGRID) [PMID 24981860]; HNF4A (BIND) [PMID 14988562]; IFT20 (IntAct/BioGRID) [PMID 32296183]; ISY1 (IntAct/BioGRID) [PMID 32296183, 33961781].
KDM8 interacts with KCTD10 (BioGRID) [PMID 31280863]; MEOX2 (BioGRID) [PMID 26871637, 32296183]; MFNG (BioGRID) [PMID 33961781]; NUBPL (IntAct/BioGRID) [PMID 32296183]; ONECUT1 (BIND) [PMID 14988562]; PCYT2 (IntAct/BioGRID/HPRD) [PMID 16189514]; PKM (BioGRID) [PMID 24344305]; RCCD1 (IntAct/BioGRID) [PMID 24981860, 28514442, 33961781]; RNF123 (BioGRID) [PMID 29676528]; SLFN11 (BioGRID) [PMID 33536335]; TPST2 (BioGRID) [PMID 33961781]; UNC5CL (IntAct/BioGRID) [PMID 28514442, 33961781]; YJU2B (IntAct/BioGRID) [PMID 26186194, 28514442, 33961781].
KDM8 is in a complex with RCCD1 (CORUM) [PMID 24981860].